Organism: Sus scrofa
Source: Gene Ontology annotations
Aspect: biological process
Evidence codes: IBA biological aspect of ancestor; IEA electronic annotation; ISS sequence or structural similarity

Genes annotated directly (3):
- CYP11B1: involved in, IEA
- TSPO (translocator protein): involved in, IEA
- CYP11A1 (cytochrome P450 family 11 subfamily A member 1): involved in, ISS; IBA; IEA

Further genes annotated to more specific terms (1):
- CACNA1H (calcium voltage-gated channel subunit alpha1 H)

GO term: C21-steroid hormone biosynthetic process
The chemical reactions and pathways resulting in the formation of C21-steroid hormones, steroid compounds containing 21 carbons which function as hormones.
Identifier: GO:0006700
Synonyms: C21-steroid hormone anabolism; C21-steroid hormone biosynthesis; C21-steroid hormone formation; C21-steroid hormone synthesis
Parent terms: is a C21-steroid hormone metabolic process; is a hormone biosynthetic process; is a steroid hormone biosynthetic process
Child terms with annotated genes: aldosterone biosynthetic process (2)
